Organism: Schizosaccharomyces pombe
Source: PomBase single-locus phenotype annotations

Genes whose perturbation gives this phenotype (1):
- leo1 (RNA polymerase II-associated Paf1 complex protein Leo1): leo1delta (deletion, Other) PMID:26518661

Phenotype: decreased histone exchange at transposable element during vegetative growth {EXACT="decreased histone exchange at transposable element during vegetative growth"}
A cellular process phenotype observed in the vegetative growth phase of the life cycle in which histone exchange occurs to a lower extent than normal at transposable elements. Histone exchange is replacement, within chromatin, of resident histones or histone subunits with alternative, sometimes variant, histones or subunits.
Identifier: FYPO:0006998
Synonyms: decreased histone exchange at transposon during vegetative growth; reduced histone exchange at transposable element during vegetative growth
Parent terms: is a abnormal protein localization during vegetative growth; is a abnormal chromatin organization during vegetative growth; is a abnormal chromatin remodeling; is a abnormal histone exchange
